vesicle cytoskeletal trafficking
Xenopus tropicalis, Gene Ontology annotations

The directed movement of a vesicle along a cytoskeletal fiber such as a microtubule or and actin filament, mediated by motor proteins.

Identifier: GO:0099518
Synonyms: cytoskeletal fiber-based vesicle localization; vesicle cytoskeletal transport
Parent terms: is a cytoskeleton-dependent intracellular transport; is a establishment of vesicle localization
Child terms with annotated genes: vesicle transport along microtubule (16); synaptic vesicle cytoskeletal transport (6)
Aspect: biological process
Evidence codes: IBA biological aspect of ancestor

Genes annotated directly (2):
- ccdc186 (coiled-coil domain containing 186): involved in, IBA
- f8a1 (coagulation factor VIII): involved in, IBA

Further genes annotated to more specific terms (16):
- ap3b1 (adaptor related protein complex 3 subunit beta 1)
- ap3b2 (adaptor related protein complex 3 subunit beta 2)
- ap3d1 (adaptor related protein complex 3 subunit delta 1)
- bicdl1 (BICD family like cargo adaptor 1)
- bicdl2 (BICD family like cargo adaptor 2)
- bloc1s1 (biogenesis of lysosomal organelles complex 1 subunit 1)
- bloc1s2 (biogenesis of lysosomal organelles complex-1, subunit 2)
- cln3 (ceroid-lipofuscinosis, neuronal 3)
- dtnbp1 (dystrobrevin binding protein 1)
- hap1 (huntingtin-associated protein 1)
- htt (huntingtin)
- kif28 (kinesin-like protein 28)
- nde1 (nudE neurodevelopment protein 1)
- ndel1 (nudE neurodevelopment protein 1 like 1)
- trak1 (trafficking protein, kinesin binding 1)
- trak2 (trafficking protein, kinesin binding 2)
